Gene list: Kidney_CT1_Ascending Thin Limb Cell
Species: Homo sapiens
Database: Harmonizome dataset HuBMAP ASCT+B Annotations
Link: http://purl.obolibrary.org/obo/CL_1001107
Set type: cell type
Association: gene-cell type associations from curated genetic association studies
Measurement: association by various assays and literature curation

Genes (7):
- CDH1 (cadherin 1)
- CLCNKA (chloride voltage-gated channel Ka)
- CLDN3 (claudin 3)
- CRYAB (crystallin alpha B)
- PROX1 (prospero homeobox 1)
- SH3GL3 (SH3 domain containing GRB2 like 3, endophilin A3)
- TACSTD2 (tumor associated calcium signal transducer 2)
